# Taurine

Organism: Homo sapiens
Source: Enrichr library Metabolomics Workbench Metabolites 2022
Set type: enzymes and proteins linked to a metabolite
Resource: https://www.metabolomicsworkbench.org/

Genes (9):
- CSAD (cysteine sulfinic acid decarboxylase)
- FMO1 (flavin containing dimethylaniline monoxygenase 1)
- FMO3 (flavin containing dimethylaniline monoxygenase 3)
- GAD1 (glutamate decarboxylase 1)
- GAD2 (glutamate decarboxylase 2)
- GGT1 (gamma-glutamyltransferase 1)
- GGT5 (gamma-glutamyltransferase 5)
- GGT6 (gamma-glutamyltransferase 6)
- GGT7 (gamma-glutamyltransferase 7)
